Set: TG(20:1(11Z)/20:3(5Z,8Z,11Z)/20:1(11Z))
Species: Homo sapiens
Database: Harmonizome dataset HMDB Metabolites of Enzymes
Link: http://www.hmdb.ca/metabolites/HMDB50528
Set type: metabolite
Association: protein-metabolite associations by manual literature curation
Measurement: association by literature curation

Genes (34):
APOA1 APOA4 APOA5 APOB APOC3 APOE CD36 CEL CES1 CETP CPT1A CPT1B CPT2 DGAT1 DGAT2 LIPA LIPC LIPE LIPF LIPG LPL MGLL MOGAT1 MOGAT2 MOGAT3
MTTP P4HB PLB1 PNLIP PNLIPRP1 PNLIPRP2 PNPLA3 PNPLA4 SLC27A1
